Gene list: 5S-DNA-TFIIIA-TFIIIC2-TFIIIB subcomplex (human)
Species: Homo sapiens
Database: Enrichr library CORUM
Set type: subunits of a protein complex or assembly
Resource: http://mips.helmholtz-muenchen.de/genre/proj/corum/

Genes (9):
GTF3A GTF3C3 BRF1 GTF3C4 GTF3C2 BDP1 GTF3C5 GTF3C1 TBP
